Organism: Bos taurus
Source: Gene Ontology annotations
Aspect: molecular function
Evidence codes: ISS sequence or structural similarity

Genes annotated directly (1):
- SCT (secretin): enables, ISS

GO term: digestive hormone activity
The action characteristic of a hormone that takes part in the digestion process.
Identifier: GO:0046659
Parent terms: is a hormone activity
